Organism: Xenopus laevis
Source: Alliance of Genome Resources disease annotations
Evidence codes: IEA electronic annotation

Associated genes (1):
- cfap418.L (cilia and flagella associated protein 418 L homeolog): implicated via orthology, IEA based on CFAP418 (Hsa)

Disease: cone-rod dystrophy 16
A cone-rod dystrophy that has material basis in homozygous or compound heterozygous mutation in the C8ORF37 gene on chromosome 8q22.
Identifier: DOID:0111022
Synonyms: CORD16
Parent terms: is a cone-rod dystrophy; is a retinitis pigmentosa
